Organism: Rattus norvegicus
Source: Alliance of Genome Resources disease annotations
Evidence codes: IDA direct assay; IEA electronic annotation; IMP mutant phenotype

Associated genes (4):
- Btk (Bruton tyrosine kinase): implicated, IMP PMID:22228807
- Cfd (complement factor D): implicated, IDA PMID:10605043
- Fcgr2a (Fc gamma receptor 2A): implicated via orthology, IEA based on FCGR2A (Hsa)
- Fcgr2al1 (Fc gamma receptor 2A like 1): implicated via orthology, IEA based on FCGR2A (Hsa)

Disease: arthus reaction
A hypersensitivity reaction type III disease that is characterized by local vasculitis, has symptom pain, edema, hemorrhage, or necrosis, and has material basis in deposition of antigen-antibody immune complexes in vascular or serosal walls.
Identifier: DOID:1556
Synonyms: arthus phenomenon; arthus type urticaria
Parent terms: is a hypersensitivity reaction type III disease
